MYBL2 (MYB proto-oncogene like 2)
Homo sapiens, ChEA3 tissue library, prostate

Content: genes co-expressed with the factor in samples of this tissue

Co-expressed genes (300):
PLK1, KIFC1, CDC45, AURKB, HASPIN, E2F1, FOXM1, SSRP1, FEN1, TK1, KPNA2, KIF20A, FANCG, SACK1D, TYMS, MELK, CDCA5, ESPL1, TCF19, CDC20, TACC3, MCM7, KIF18B, MCM10, CENPO,
WRAP53, RACGAP1, NCAPG2, PKMYT1, CCNB2, CDCA2, MTHFD1, TUBG1, CEP55, TPX2, AURKA, TEDC2, HJURP, SPAG5, MCM2, ALYREF, TRIP13, NCAPD2, E2F8, ASF1B, FANCI, PTBP1, TICRR, TUBB, CDC6,
NUSAP1, UBR7, CHAF1A, MCM6, INCENP, PRC1, VARS1, ENTR1, PIMREG, TROAP, CDCA3, MCM5, RNF26, POLE3, SHCBP1, CENPA, GTSE1, BCL2L12, GAL, RMI2, BIRC5, RFC2, KNSTRN, LMNB1, CCNF,
IMPDH1, MTFR2, CCNB1, PRIM1, DDIAS, SKA3, MCM4, LRR1, MCMBP, PLK4, RANGAP1, UBE2C, NUP188, WDR5, BUB1B, RFC4, LMNB2, NCAPG, CENPM, CDCA8, CCNA2, ARHGAP11A, OIP5, PFAS, DEPDC1B,
EIF5A, TIMELESS, GINS1, KIF24, MRPL4, KIF2C, RPA1, KIF4A, DDX39A, CCT5, SUV39H1, BYSL, SIGMAR1, SAC3D1, RNASEH2A, SENP3, RFC3, RRM2, EXO1, UHRF1, ZNF367, REEP4, DNMT1, DSCC1, RP11-424C20.2,
CDK2, CCDC86, KIF11, HROB, DYNC2I2, PTTG1, MCM3, DNAAF5, NUP62, C9orf40, CDT1, ECT2, QSOX2, COX10, NETO2, MTA2, DBF4, SAPCD2, DUSP9, WDR62, SEPHS1, CDC25C, PSMD2, PPM1G, POLD1,
SF3B4, HNRNPF, STOML2, ALDH1B1, RANBP1, H2AX, SLC39A14, PSMC3IP, TSR1, DIAPH3, TAF5, ERCC6L, SGTA, TOMM40, CCNE1, PGAM1, ZW10, EIF4H, TAF6, NCLN, HNRNPM, NDC80, UBE2S, SPDL1, RP11-564D11.3,
RFWD3, ABCF2, RRM1, EIF3B, CENPH, ELAC2, KHSRP, YDJC, RPUSD1, CLUH, XRCC6, ACTL6A, WDR76, ENO1, PBK, SNRPB, MRPS2, FANCA, ARHGAP19, THAP11, TTK, RCC1L, E2F7, CHEK1, NT5C3B,
CDCA4, ERAL1, DTL, NUP205, NRM, ADISSP, FBL, MEPCE, PSMG1, CDC25A, DTYMK, CCT6A, ELAVL1, MRM1, TIPIN, PGAM5, KLF16, WDHD1, HAUS6, PSMD3, ZDHHC12, B3GLCT, RMI1, MRPS12, ANP32B,
HMBS, DIAPH1, TRIM28, HNRNPL, MASTL, FBXO45, PRMT5, MTFP1, ST6GALNAC4, RTN4R, KIF23, PCNA, TUBA1B, ACTR5, CSTF2, CLN6, DCAF15, SAE1, DHFR, TRAF2, PDXP, PDAP1, TMEM250, PARP2, MAD2L1,
BUB1, NEIL3, DLAT, RAD51, TMEM106C, SHMT1, MIEF1, JPT1, TUBB4B, THOP1, HSP90AB1, GPR19, AC243687.1, NUP88, HDGF, LRRC59, MGME1, PRPS1, HSPBP1, USP2, GEMIN4, GOT1, IRAK1, EIF4A1, SET,
DHX33, PA2G4, DNMT3B, PRELID1, GALR2, FBXO5, PPP1R14B, RRP1B, SAMD1, PFN1, CDCA7L, PPIL1, PELP1, FANCE, XRCC3, PTGES2, NOP2, SLBP, KPNB1, SRM, HMMR, SLC25A5, APEX2, GAPDH, RRS1
